# negative regulation of circadian sleep/wake cycle, REM sleep

Organism: Homo sapiens
Source: Gene Ontology annotations
Aspect: biological process
Evidence codes: IDA direct assay; NAS non-traceable author statement

Any process that stops, prevents or reduces the duration or quality of rapid eye movement (REM) sleep.

Genes annotated directly (2):
- CRH (corticotropin releasing hormone): involved in, NAS PMID:18329818
- GHRL (ghrelin and obestatin prepropeptide): involved in, IDA PMID:18329818

Identifier: GO:0042322
Synonyms: down regulation of circadian sleep/wake cycle, REM sleep; down-regulation of circadian sleep/wake cycle, REM sleep; downregulation of circadian sleep/wake cycle, REM sleep; negative regulation of REM sleep
Parent terms: is a regulation of circadian sleep/wake cycle, REM sleep; is a negative regulation of circadian sleep/wake cycle, sleep
Regulates: negatively regulates circadian sleep/wake cycle, REM sleep
